Transcription factor: YBX2 (Y-box binding protein 2)
Species: Homo sapiens
Database: ChEA3 tissue library, brain
Content: genes co-expressed with the factor in samples of this tissue

Co-expressed genes (300):
OBP2B, AQP5, MSLN, REXO1L11P, LCN2, AC009965.1, C4BPAP2, ICOS, KLK5, AC234582.2, AZGP1, TLX1, KRT43P, RP11-548K12.2, ALDH3B2, PRSS22, PPIA, KRT23, CLDN7, MUC1, PRSS33, PRR15L, CNTRL, TJP3, RAB25,
RPL3P6, MFSD6L, ATP6V1B1, LACRT, GGTLC4P, CLDN3, GGTLC1, CRACR2B, AC234582.1, CAPS, KRT28, EHF, MGP, SCNN1B, ADAM21, RP11-81H14.3, MSLNL, S100A7, RP11-214K3.5, ACVR1B, KRT19, ANTXRL, RP3-467N11.2, TACSTD2, UTP25,
PRKRIP1, KRT33A, OBP2A, KLK8, CTD-3145H4.1, PDZK1IP1, MYO5BP1, AC093162.5, RP11-761N21.2, ART3, RBBP8NL, CTAGE8, BSPRY, UNC93A, CYTL1, DCD, RP11-760D2.7, KDF1, RP3-334F4.2, SACK1H, KCNN4, POM121L1P, EPCAM, KRT15, PKP3,
TFCP2L1, KRT16P6, C11orf86, ELF3, CCER1, RP11-419C19.3, CADPS, OR7A15P, SIX2, TSTD2, RP11-104C4.2, DUX4L9, LAD1, RP11-107P7.6, PIWIL1, RNF139, CTD-2233C11.3, PGLYRP4, SERTAD4, SYT8, RP11-393I2.2, MTATP6P9, STXBP2, TTC39A, VPS25,
LSR, ARSH, UBIAD1, MUC5B, ST14, MFGE8, RP11-586E1.1, TMPRSS11GP, PIWIL3, CHRDL2, C11orf68, PDIA6, AFTPH, EVPL, RANBP2, TSLIG2, CLDN4, TFDP2, MEGF6, SERINC2, PABPC1P13, ESRP1, TAGLN2, HMGB3P22, PTPRF,
RPS27P14, ADGRA2, EPS8L2, GGTLC3, CALML5, GGT2P, FUNDC2P4, NYNRIN, FCRL1, ARFGAP1, DCHS1, SPINT1, BARX1, KIF12, OR8G1, PRKCSH, TPRX1, CHERP, RRBP1, RPL12P28, MRPL32P1, PDLIM5, LUC7L3, ZHX1-C8orf76, RP11-434H6.2,
EPHX1, OVOL1, ADAMTS17, PRRC2A, COIL, FBN3, ODF4, IGSF3, MSMB, DMRT3, PRAME, ARHGEF5, VEGFB, NOTCH3, HYAL3, FOLR1, HAPLN3, RP11-467L19.8, SFRP1, TMC1, ANO9, HMCN1, ROPN1B, COL14A1, ADCY10,
KRT7, ERBB2, PRSS56, CAPN1, PROM2, RPS23P10, TMEM214, ECEL1, LTBP4, INMT-MINDY4, COL26A1, SMPX, ADAM15, MT-ND5, ALX4, CD207, RP11-447H19.2, TBC1D2B, SLC34A3, CLEC4F, PLXNB2, GRB7, IRF6, VTCN1, KRT87P,
BAG6, TRIM28, AZGP1P1, GALNS, HSD3B1, BTF3L4P4, ELF5, PPAN-P2RY11, RBMXP1, AGTR2, TTYH3, EIF3C, HOXC11, OTUD6A, JUP, ZBTB7B, IRX4, TNMD, BHLHA15, PRRX1, KRT16P5, MUCL1, SCGB1D2, UBA1, FXYD3,
F11R, PNLDC1, PIGO, GPC4, RP4-816N1.8, C1orf116, PLEKHS1, ITPR3, LDB1, HSPB2-C11orf52, CEBPZOS, MAZ, GANAB, BLACE, MAST2, LRRC1, RP11-68D16.2, ADCK5, FANCG, TRIM26, COL5A2, NUP214, DCAF13P1, CTAGE4, AGRN,
CH17-140K24.5, DOT1L, MRGPRX3, MIPEPP3, TP53I11, HNRNPL, CNTROB, ATP2A3, KATNB1, VCAN, GTF3C2, RARG, CUL7, P4HB, KDM2A, TRIM29, HDGF, HORMAD1, GOLGA2P7, TIMELESS, KDM5B, CTAGE15, RAVER1, RP1-172N19.4, CEBPA,
EIF3B, KLK1, CACNA1H, PGGHG, AC118758.1, VGLL1, IGLON5, EDNRA, GPRIN2, B4GALNT4, NHSL3, SOSTDC1, MAGEA3, WDR6, GABRP, MB, RPL7P15, ZMIZ2, TRABD, ISY1-RAB43, BCL9, EFNA2, ADAMTS10, PTK7, LMNTD2
